XPO1
Homo sapiens, Harmonizome dataset NURSA Protein-Protein Interactions

exportin 1. This cell-cycle-regulated gene encodes a protein that mediates leucine-rich nuclear export signal (NES)-dependent protein transport. The protein specifically inhibits the nuclear export of Rev and U snRNAs. It is involved in the control of several cellular processes by controlling the localization of cyclin B, MPAK, and MAPKAP kinase 2. This protein also regulates NFAT and AP-1. [provided by RefSeq, Jan 2015] (NCBI Entrez Gene Database, 7514)

Link: http://www.ncbi.nlm.nih.gov/gene/7514
Set type: interacting protein
Association: protein-protein associations by co-occurrence of proteins in complexes recovered using IP-MS
Measurement: protein complex by immuno-precipitation followed by mass spectrometry

Genes (1):
CLIP1
